KYSE150
Homo sapiens, Harmonizome dataset CCLE Cell Line Gene Expression Profiles

Human esophageal squamous cell carcinoma cell line; established from the poorly differentiated esophageal squamous cell carcinoma resected from upper (cervical) esophagus of a 49-year-old Japanese woman after receiving radiotherapy. (BRENDA Tissue and Enzyme Source Ontology, BTO_0002427)

Set type: cell line
Association: gene-cell line associations by differential expression of gene across cell lines
Measurement: gene expression by microarray

High expression (245):
CTRB2, ATF3, SPATA45, FLVCR1-DT, ANGEL2, NENF, PACC1, PTPN14, KCTD3, PPP1R11, PPP2R5A, TATDN3, CYFIP1, DMAC1, ZNF391, NSL1, FLVCR1, TRMT13, LRRC7, ANKRD2, MVD, TAF1A, ZNF513, FEZ1, PLGRKT,
GLI4, DPM2, TAB3, CYP51A1, LYPD5, MVK, SCO1, HMGN4, TMEM223, HMGCR, RBM34, SLC52A1, NIP7, OFCC1, YAE1, RPS6KC1, ZNF204P, RPL30, CYTH3, IDI1, BRD10, WARS2, GATAD1, LRSAM1, RTP3,
OSER1, RP9, MSMO1, FDPS, GTPBP4, DDR1, PPP1R13L, RACK1, EIF3M, ARHGAP1, SOX15, SACK1B, TMIE, ORAI3, AJUBA, TPT1, MIB2, FJX1, SLC71A1, FOXR2, FLJ13224, MINK1, HMGCS1, HES7, ACD,
MRPS18B, HFE, ERMP1, GMPR2, PRICKLE3, SMIM15, PRSS16, CCHCR1, RANBP6, WNT9B, STX19, TRIM7, PACSIN3, ATF7IP, CMTM6, POLR1H, TTC17, DALRD3, HCG18, DDIT4, DBT, SLC30A9, UHRF2, TRIM39, CCDC24,
BCAM, LDLR, FAM149B1, TTI1, ERF, TIMM10B, MAGEA4, ZNF19, NOP16, FOSB, RRP15, ABITRAM, LOC100652931, LYPLAL1, LINC00294, NRM, GRAMD1C, RP9P, C6orf136, TSG101, EML2, CLK4, RIC1, MED31, PRRG4,
TFB2M, PUS3, PURB, SH2D3A, RPF2, PRPF4, LOC339352, KRT15, CWC22, DLK2, YWHAE, FOS, ZNF768, BCL7B, ACSS2, FAT2, PCIF1, JUNB, TRPM2, ZNF354A, ADAM21, SPIDR, PHKB, DHX16, SNX14,
TRMT6, NDUFB5, PRM3, WDR45, TM7SF2, CRK, DPM1, JOSD2, GSS, HCG4, CTDNEP1, SDHD, CCDC25, PTER, NFS1, SORCS2, TRIB3, ZFP36, FAM110A, ST6GALNAC2, SCPEP1, PIH1D1, LGALS8-AS1, MLF2, TRIM44,
DLG1, TNRC18, MDK, ABCF1, FAM131A, TUBGCP5, PPP1R35, SLC35A2, TSR1, PROSER2, PSMD7, ZNF45, POMGNT1, PDP2, JUND, CIAO1, ALPP, ZBTB11, HEATR1, MANBAL, COX10, CDH3, NXN, SHOC1, SERINC2,
KIN, HEATR9, LINC00308, RAD23A, TUBE1, C1QTNF6, ZPR1, PHF23, MGC15705, SURF2, DEPDC4, LOC339685, C1RL, MVB12A, SPECC1, ACCS, LOC285423, THAP6, IARS2, TMEM33, YBX3, SLC50A1, NIPA1, GTF2H4, SCAND3,
ADIPOR2, PKP2, FBXO27, TNFSF18, CAV2, KDM6A, FGFR2, ZNF485, KCNJ5, ZNF165, ADAT1, ZNF675, PROP1, ALDH7A1, APEX2, COA6, FEZF2, ZBTB2, SERPINB13, TNNT3

Low expression (119):
G6PC3, DHX40, DHCR7, ACAT2, KRTAP19-3, CFAP92, FAM50A, NFYA, ZNF614, THNSL2, TMEM231, PSMA3, IFT172, CCNE1, ZDHHC21, LRPAP1, ZNF567, DNAJA1, LOC286190, DKFZP434J0226, IAH1, PRKACB, IGFN1, DYNLT3, FBXL8,
ZSCAN16, TIMM17A, LOC730101, TTC12, HSPA1L, BANP, ZNF260, GLRX, VCP, ATP6V0E2, PCAT6, MAGED1, PDC, MTLN, C9orf43, HSPA8, BAG2, CNTN5, STARD7, CDH9, SNPH, CFTR, RGS2, GPAT4, POMT1,
UAP1L1, RP1, MRPL55, NBAS, DCP1B, CYP2R1, WDR35, LOC100506331, UBB, AMN1, TNNI1, RO60, GRM1, GPRASP3, ARHGAP6, CLTC, ZNF468, UQCRB, CMTR1, RBX1, MACIR, RPRD1A, HMGB3P1, SPAG16, IVD,
EMILIN2, DDX6, SF3B1, IDNK, ADD1, CHCHD10, HLTF, ARF1, ZNF160, CRELD2, SCCPDH, ASGR1, FLNC, ID2, LRRC19, IGHV3-23, SSTR2, CDH12, CLIC2, GCHFR, ELMOD2, UBXN2B, SKP1, RTL8C, RPN1,
KIAA0232, KY, IL36B, SH3YL1, UBAP2, ZCWPW2, ZNF69, VDAC3, NUCKS1, GHR, TRAV17, MTDH, ZNF600, CXCL11, FUZ, RBPJ, ABCB6, MRGPRX1, KCNV1
